Organism: Danio rerio
Source: Alliance of Genome Resources disease annotations
Evidence codes: IEA electronic annotation

Associated genes (2):
- mfsd2aa (MFSD2 lysolipid transporter A, lysophospholipid a): implicated via orthology, IEA based on MFSD2A (Hsa)
- mfsd2ab (MFSD2 lysolipid transporter A, lysophospholipid b): implicated via orthology, IEA based on MFSD2A (Hsa)

Disease: primary autosomal recessive microcephaly 15
A primary autosomal recessive microcephaly characterized by impaired intellectual development with poor speech, progressive microcephaly, and appendicular spasticity that has material basis in homozygous or compound heterozygous mutation in the MFSD2A gene on chromosome 1p34.
Identifier: DOID:0070277
Synonyms: MCPH15; MFSD2A-RELATED CONDITION; NEDMISBA; neurodevelopmental disorder with progressive microcephaly, spasticity, and brain imaging abnormalities
Parent terms: is a autosomal recessive primary microcephaly
